Organism: Homo sapiens
Source: Harmonizome dataset GO Biological Process Annotations 2023
Set type: biological process
Association: gene-biological process associations from curated gene annotations
Measurement: association by literature curation

Genes (9):
- MVD (mevalonate diphosphate decarboxylase)
- HMGCR (3-hydroxy-3-methylglutaryl-CoA reductase)
- PLPP6 (phospholipid phosphatase 6)
- IDI2 (isopentenyl-diphosphate delta isomerase 2)
- GGPS1 (geranylgeranyl diphosphate synthase 1)
- PDSS2 (decaprenyl diphosphate synthase subunit 2)
- MVK (mevalonate kinase)
- PHYH (phytanoyl-CoA 2-hydroxylase)
- PDSS1 (decaprenyl diphosphate synthase subunit 1)

Set: isoprenoid metabolic process
The chemical reactions and pathways involving isoprenoid compounds, isoprene (2-methylbuta-1,3-diene) or compounds containing or derived from linked isoprene (3-methyl-2-butenylene) residues. (Gene Ontology, GO_0006720)
Link: http://amigo.geneontology.org/amigo/term/GO_0006720
